# Nonallopathic lesions NEC

Organism: Homo sapiens
Source: Enrichr library PheWeb 2019
Set type: genes mapped to variants associated with a trait
Resource: http://pheweb.sph.umich.edu/

Genes (17):
- ACTA2 (actin alpha 2, smooth muscle)
- ADRA2C (adrenoceptor alpha 2C)
- CHSY1 (chondroitin sulfate synthase 1)
- CLASP1 (cytoplasmic linker associated protein 1)
- CNTNAP5 (contactin associated protein family member 5)
- CYLC2 (cylicin 2)
- GALP (galanin like peptide)
- JAKMIP2 (janus kinase and microtubule interacting protein 2)
- LPIN2 (lipin 2)
- LPP (LIM domain containing preferred translocation partner in lipoma)
- MIPEP (mitochondrial intermediate peptidase)
- MIR646HG (MIR646 host gene)
- RILPL1 (Rab interacting lysosomal protein like 1)
- SLC8A1 (solute carrier family 8 member A1)
- STAMBPL1 (STAM binding protein like 1)
- TRABD2B (TraB domain containing 2B)
- TTLL12 (tubulin tyrosine ligase like 12)
